NLRP3 inflammasome complex
Bos taurus, Gene Ontology annotations

An inflammasome complex that consists of three components, NLRP3 (NALP3), PYCARD and caspase-1. It is activated upon exposure to whole pathogens, as well as a number of structurally diverse pathogen- and danger-associated molecular patterns (PAMPs and DAMPs) and environmental irritants. Whole pathogens demonstrated to activate the NLRP3 inflammasome complex include the fungi Candida albicans and Saccharomyces cerevisiae, bacteria that produce pore-forming toxins, including Listeria monocytogenes and Staphylococcus aureus, and viruses such as Sendai virus, adenovirus, and influenza virus.

Identifier: GO:0072559
Synonyms: NALP3 inflammasome complex
Parent terms: is a canonical inflammasome complex
Aspect: cellular component
Evidence codes: IBA biological aspect of ancestor; IEA electronic annotation; ISS sequence or structural similarity

Genes annotated directly (5):
- CASP1 (caspase 1): part of, IBA
- GSDMD (gasdermin D): part of, IBA; IEA
- NLRP1 (NLR family pyrin domain containing 1): part of, IBA
- NLRP3 (NLR family pyrin domain containing 3): part of, ISS; IBA
- PYCARD (PYD and CARD domain containing): part of, IBA; IEA; ISS
